Gene list: GHRH
Species: Homo sapiens
Database: Harmonizome dataset Pathway Commons Protein-Protein Interactions
Description: growth hormone releasing hormone. The protein encoded by this gene belongs to the glucagon family and is a preproprotein that is produced in the hypothalamus. The preproprotein is cleaved to form a 44 aa factor, also called somatocrinin, that acts to stimulate growth hormone release from the pituitary. Variant receptors for somatocrinin have been found in several types of tumors, and antagonists of these receptors can inhibit the growth of the tumors. Defects in this gene are a cause of dwarfism, while hypersecretion of the encoded protein is a cause of gigantism. [provided by RefSeq, Jul 2008] (NCBI Entrez Gene Database, 2691)
Link: http://www.ncbi.nlm.nih.gov/gene/2691
Set type: interacting protein
Association: protein-protein associations from low-throughput or high-throughput protein-protein interaction data
Measurement: association by data aggregation

Genes (3):
GHRHR, DPP4, FAP
